Curated Gene Ontology annotations of one organism
Evidence codes: EXP inferred from experiment

serine C-palmitoyltransferase activity (molecular function, GO:0004758)
- spt (Serine palmitoyltransferase): enables, EXP PMID:17557831

cytoplasm (cellular component, GO:0005737)
- spt: located in, EXP PMID:17557831

plasma membrane (cellular component, GO:0005886)
- spt: located in, EXP PMID:17557831

Organism: Bacteriovorax stolpii
